structural constituent of cell wall
Arabidopsis thaliana, Gene Ontology annotations

The action of a molecule that contributes to the structural integrity of a cell wall.

Identifier: GO:0005199
Parent terms: is a structural molecule activity
Aspect: molecular function
Evidence codes: IBA biological aspect of ancestor; IDA direct assay; IEA electronic annotation; ISS sequence or structural similarity; TAS traceable author statement

Genes annotated directly (17):
- AT1G49490 (Leucine-rich repeat (LRR) family protein): enables, ISS PMID:12644681
- AT2G15880 (Leucine-rich repeat (LRR) family protein): enables, ISS PMID:12644681
- AT2G43150 (Proline-rich extensin-like family protein): enables, IEA
- AT3G19020 (Leucine-rich repeat (LRR) family protein): enables, ISS PMID:12644681
- AT3G22800 (Leucine-rich repeat (LRR) family protein): enables, ISS PMID:12644681
- AT3G24480 (Leucine-rich repeat (LRR) family protein): enables, ISS PMID:12644681
- AT4G18670 (Leucine-rich repeat (LRR) family protein): enables, ISS PMID:12644681
- AT4G33970 (Leucine-rich repeat (LRR) family protein): enables, ISS PMID:12644681
- AT5G25550 (Leucine-rich repeat (LRR) family protein): enables, ISS PMID:12644681
- EPR1: enables, TAS PMID:10972890
- EXPA10 (expansin A10): enables, TAS PMID:10931949
- EXT3 (extensin 3): enables, IDA PMID:12034904; IEA; IBA
- EXT4 (extensin 4): enables, TAS PMID:10333585; IEA; IBA
- GRP5 (glycine-rich protein 5): enables, TAS PMID:11693524
- LRX1 (leucine-rich repeat/extensin 1): enables, ISS PMID:12644681
- LRX2 (leucine-rich repeat/extensin 2): enables, ISS PMID:12644681
- LRX3 (Leucine-rich repeat (LRR) family protein): enables, ISS PMID:12644681

Genes annotated directly: enables, IEA; IBA (11):
- AT1G23720 (Proline-rich extensin-like family protein)
- AT3G28550 (Proline-rich extensin-like family protein)
- AT3G54580 (Proline-rich extensin-like family protein)
- AT4G08400 (Proline-rich extensin-like family protein)
- AT4G08410 (Proline-rich extensin-like family protein)
- AT5G06630 (proline-rich extensin-like family protein)
- EXT10 (Proline-rich extensin-like family protein)
- EXT12 (Proline-rich extensin-like family protein)
- EXT13 (proline-rich extensin-like family protein)
- EXT6 (Proline-rich extensin-like family protein)
- HRGP1 (hydroxyproline-rich glycoprotein)

Genes annotated directly: enables, IBA (4):
- AT1G26240 (Proline-rich extensin-like family protein)
- AT1G26250 (Proline-rich extensin-like family protein)
- AT4G08370 (Proline-rich extensin-like family protein)
- AT4G08380 (Proline-rich extensin-like family protein)
